Organism: Candida dubliniensis CD36
Source: Gene Ontology annotations
Aspect: biological process
Evidence codes: IEA electronic annotation

Genes annotated directly (1):
- TFP1 (H(+)-transporting V1 sector ATPase subunit A): acts upstream of or within, IEA

GO term: intracellular histidine homeostasis
A homeostatic process involved in the maintenance of a steady state level of histidine within a cell.
Identifier: GO:0090464
Synonyms: cellular histidine homeostasis; histidine homeostasis
Parent terms: is a intracellular amino acid homeostasis
